neuromuscular junction disease
Drosophila melanogaster, Alliance of Genome Resources disease annotations

A neuromuscular disease that is characterized by the disfunction of conduction through the neuromuscular junction.

Identifier: DOID:439
Synonyms: neuromuscular junction diseases; Neuromuscular Junction Disorder; neuromuscular junction disorders; Neuromuscular Junction Toxic Disorders; Neuromuscular Transmission Disorder; neuromuscular transmission disorders
Parent terms: is a neuromuscular disease
Child terms with annotated genes: Lambert-Eaton myasthenic syndrome (2); congenital myasthenic syndrome (25); myasthenia gravis (16)

Associated genes (2):
- Idh3a (Isocitrate dehydrogenase 3a): implicated, CEA (Idh3a<1>) PMID:29281828
- Syt1 (Synaptotagmin 1): implicated, CEA (P{UAS-Syt1.D362A.Myc}unspecified) PMID:25192047

Further genes annotated to more specific terms (36):
- sea (scheggia)
- VAChT (Vesicular acetylcholine transporter)
- Snap24 (Synaptosomal-associated protein 24kDa)
- Lrp4 (LDL receptor related protein 4)
- Syb (Synaptobrevin)
- Cont (Contactin)
- Alg14 (ALG14, UDP-N-acetylglucosaminyltransferase subunit)
- Alg2 (ALG2, alpha-1,3/1,6-mannosyltransferase)
- CG42342 (uncharacterized protein)
- ChAT (Choline acetyltransferase)
- nAChRbeta2 (nicotinic Acetylcholine Receptor beta2)
- nAChRalpha3 (nicotinic Acetylcholine Receptor alpha3)
- cac (cacophony)
- Snap25 (Synaptosomal-associated protein 25kDa)
- Nrk (Neurospecific receptor kinase)
- CtsL4 (Cathepsin L4)
- CtsL1 (Cathepsin L1)
- nAChRbeta1 (nicotinic Acetylcholine Receptor beta1)
- para (paralytic)
- Alg7 (Alg7 dolichyl-phosphate N-acetylglucosaminephosphotransferase)
- Gfat2 (Glutamine:fructose-6-phosphate aminotransferase 2)
- nAChRalpha4 (nicotinic Acetylcholine Receptor alpha4)
- Octbeta3R (Octopamine beta3 receptor)
- Octbeta2R (Octopamine beta2 receptor)
- ChT (Choline transporter)
- Jhedup (Juvenile hormone esterase duplication)
- nAChRalpha1 (nicotinic Acetylcholine Receptor alpha1)
- CG4757 (uncharacterized protein)
- mAChR-A (muscarinic Acetylcholine Receptor, A-type)
- Ace (Acetylcholine esterase)
- nau (nautilus)
- Gfat1 (Glutamine:fructose-6-phosphate aminotransferase 1)
- Arpc5 (Actin-related protein 2/3 complex, subunit 5)
- nAChRalpha2 (nicotinic Acetylcholine Receptor alpha2)
- Est-P (Esterase P)
- CG1909 (uncharacterized protein)
